establishment of integrated proviral latency
Homo sapiens, miEAA, miRPathDB GO Biological process mature

microRNAs (2):
hsa-miR-7978, hsa-miR-100-5p
